# Spondyloepimetaphyseal dysplasia with joint laxity ORPHA:93359

Organism: Homo sapiens
Source: Enrichr library Orphanet Augmented 2021
Set type: genes associated with a disease
Resource: http://www.orphadata.org/

Genes (102):
- RBM15B (RNA binding motif protein 15B)
- B4GALT2 (beta-1,4-galactosyltransferase 2)
- YWHAG (tyrosine 3-monooxygenase/tryptophan 5-monooxygenase activation protein gamma)
- TLCD3A (TLC domain containing 3A)
- FAM168B (family with sequence similarity 168 member B)
- CSRNP2 (cysteine and serine rich nuclear protein 2)
- LLGL1 (LLGL scribble cell polarity complex component 1)
- ARHGAP39 (Rho GTPase activating protein 39)
- EXOC6B (exocyst complex component 6B)
- SPIRE1 (spire type actin nucleation factor 1)
- LZTS2 (leucine zipper tumor suppressor 2)
- SH3PXD2B (SH3 and PX domains 2B)
- ZFTA (zinc finger translocation associated)
- MAP4 (microtubule associated protein 4)
- FSCN1 (fascin actin-bundling protein 1)
- ZFYVE9 (zinc finger FYVE-type containing 9)
- TNFAIP1 (TNF alpha induced protein 1)
- CHST3 (carbohydrate sulfotransferase 3)
- HDLBP (high density lipoprotein binding protein)
- TRNP1 (TMF1 regulated nuclear protein 1)
- C1orf198 (chromosome 1 open reading frame 198)
- FKBP10 (FKBP prolyl isomerase 10)
- ABL1 (ABL proto-oncogene 1, non-receptor tyrosine kinase)
- PHLDA3 (pleckstrin homology like domain family A member 3)
- PVR (PVR cell adhesion molecule)
- TEAD1 (TEA domain transcription factor 1)
- GPC1 (glypican 1)
- CAP2 (cyclase associated actin cytoskeleton regulatory protein 2)
- RCN1 (reticulocalbin 1)
- SH3BP4 (SH3 domain binding protein 4)
- MTSS2 (MTSS I-BAR domain containing 2)
- FZD7 (frizzled class receptor 7)
- CBARP (CACN subunit beta associated regulatory protein)
- ZNF112 (zinc finger protein 112)
- TCAF1 (TRPM8 channel associated factor 1)
- FJX1 (four-jointed box kinase 1)
- USP5 (ubiquitin specific peptidase 5)
- UBFD1 (ubiquitin family domain containing 1)
- CNOT12 (CCR4-NOT transcription complex subunit 12)
- DLG5 (discs large MAGUK scaffold protein 5)
- DAG1 (dystroglycan 1)
- NCS1 (neuronal calcium sensor 1)
- RBFOX2 (RNA binding fox-1 homolog 2)
- BOK (BCL2 family apoptosis regulator BOK)
- GPR107 (G protein-coupled receptor 107)
- CASKIN2 (CASK interacting protein 2)
- SYDE1 (synapse defective Rho GTPase activating protein 1)
- CHPF (chondroitin polymerizing factor)
- BCAR1 (BCAR1 scaffold protein, Cas family member)
- LRFN3 (leucine rich repeat and fibronectin type III domain containing 3)
- NLGN2 (neuroligin 2)
- RAB11FIP5 (RAB11 family interacting protein 5)
- GPSM1 (G protein signaling modulator 1)
- FZD8 (frizzled class receptor 8)
- PFN2 (profilin 2)
- PACSIN3 (protein kinase C and casein kinase substrate in neurons 3)
- SMARCA1 (SNF2 related chromatin remodeling ATPase 1)
- FGD1 (FYVE, RhoGEF and PH domain containing 1)
- GPRASP2 (G protein-coupled receptor associated sorting protein 2)
- AGRN (agrin)
- ADO (2-aminoethanethiol dioxygenase)
- B4GAT1 (beta-1,4-glucuronyltransferase 1)
- LARP6 (La ribonucleoprotein 6, translational regulator)
- FAM171A2 (family with sequence similarity 171 member A2)
- CCND1 (cyclin D1)
- CDR2L (cerebellar degeneration related protein 2 like)
- PTPN21 (protein tyrosine phosphatase non-receptor type 21)
- CENPB (centromere protein B)
- GPR176 (G protein-coupled receptor 176)
- SEPTIN8 (septin 8)
- PTGFRN (prostaglandin F2 receptor inhibitor)
- NR2F6 (nuclear receptor subfamily 2 group F member 6)
- TBC1D16 (TBC1 domain family member 16)
- NFE2L1 (NFE2 like bZIP transcription factor 1)
- CEP170B (centrosomal protein 170B)
- NUAK1 (NUAK family kinase 1)
- BOD1 (biorientation of chromosomes in cell division 1)
- GIPC1 (GIPC PDZ domain containing family member 1)
- SPIN1 (spindlin 1)
- METRN (meteorin, glial cell differentiation regulator)
- USP22 (ubiquitin specific peptidase 22)
- LRP11 (LDL receptor related protein 11)
- AMOTL2 (angiomotin like 2)
- SNX33 (sorting nexin 33)
- NIBAN2 (niban apoptosis regulator 2)
- ICMT (isoprenylcysteine carboxyl methyltransferase)
- CBX1 (chromobox 1)
- PLXNA1 (plexin A1)
- IL17D (interleukin 17D)
- CDC42BPB (CDC42 binding protein kinase beta)
- GPR161 (G protein-coupled receptor 161)
- CAMSAP2 (calmodulin regulated spectrin associated protein family member 2)
- GNA11 (G protein subunit alpha 11)
- MEGF8 (multiple EGF like domains 8)
- B3GALT6 (beta-1,3-galactosyltransferase 6)
- ZNF205 (zinc finger protein 205)
- MEX3D (mex-3 RNA binding family member D)
- RGMB (repulsive guidance molecule BMP co-receptor b)
- ZNF629 (zinc finger protein 629)
- MRFAP1 (Morf4 family associated protein 1)
- RTL6 (retrotransposon Gag like 6)
- WFS1 (wolframin ER transmembrane glycoprotein)
